Organism: Homo sapiens
Source: ChEA3, ARCHS4 co-expression library
Content: the 300 genes whose expression follows the factor's most closely across public RNA-seq samples

Co-expressed genes (300):
RBM17P2, UNC79, THSD7A, FLRT3, MTATP6P21, MTND4P21, TERF1P2, HDAC1P2, RBM17P3, CEP57L1, C2CD5, CTSLP2, CNTNAP3, FNBP1P1, DPPA2P1, ZNF519, BNIP3P13, SUGT1, FBXL13, ATCAY, SLC37A3, KATNAL2, ARPP21, SPAG9, PTPN4,
BNIP3P18, CPA3, MRPL37P1, COTL1P1, PGGT1BP2, SCAI, MORF4L1, PAK3, CENPA, SLC9A2, TEX10, GSTA4, APC, GRIA1, NEXMIF, RPL12P24, ATXN7L1, BRWD1, DUSP6, FBXL5, MLLT11, KRT17P5, GDAP1, NFIB, EXD2,
KRT17P7, OR10V1, ZNF624, FNBP1L, AGTPBP1, WNK3, CXADR, ZNF708, KLHL9, CLASP2, MAP2, ZNF573, ATM, DNM1L, STMN1, SMARCAD1, ZNF254, CAPNS1, KIF19, SRP9, RAB1B, MAPK10, ZNF292, PJA2, DOP1A,
GNB2, WSB1, OR8X1P, PRKCSH, ANKRD36, XKR4, RARRES2P8, GNG2, KIDINS220, POFUT2, MAP2K2, RO60, DPYSL2, TTC3, ZNF148, SDF4, ZNF644, CCDC90B, TRPM7, NUCB1, TUBA1A, RUFY3, NREP, OR2AT1P, DENND4C,
GSK3A, UBA6, HELZ, CALM2, RNF11P2, BAG5, CREBRF, DCX, DZIP3, ZNF138, SNAP91, METTL25, SOX11, PDS5B, RUNX1T1, ENAH, TULP4, CD81, MRPL42, VBP1, BAG6, PGAP1, ZNF91, SYT14, CDC42BPA,
CTDNEP1, CEP170, PIK3C3, NELFB, PFN2, FZD3, MARCHF6, HNRNPMP1, EXOC5, PCBP1, SZRD1, PRKACA, CHMP4B, ACSM6, VPS13C, PPIP5K2, GRINA, CORO1B, TRIM2, BLTP1, MGAT4B, CBR4, OAZ1, TMEM259, CREB1,
FRYL, CHD9, U2AF2, FTCDNL1, CTDSPL2, PRMT2, PFN1, RALGAPA1, INPPL1, REV3L, SH3GL1, NBEA, TLE5, KBTBD6, TRAF7, VMA21, ARHGDIA, RAB5C, LRRTM4, CSRNP3, MOGS, CBX5, CD151, ADGRB3, ANKRD46,
RPL28, ATP6V0C, DNM2, MYO5A, ZNF678, EPN1, SHPRH, EPM2AIP1, BTBD2, MINK1, PCM1, HERC1, DCC, AKAP9, RALGAPA1P1, ERF, ZNF10, EGFEM1P, BCLAF1, AKT1, RPS20P5, N4BP2, GNB1L, ZNF260, ZNF197,
LINC00680, LRCH2, ZNF460, P4HB, PPP6R1, TSHB, GANAB, INF2, KLHL7, TIGD1, MBD5, MLLT1, GNB1, TMED9, SERINC1, ZNF670, HSF2, RPL29, LRRC40, NACC1, ZNF529, PTBP2, ATP6V1A, KIFAP3, UBE2M,
MYCBP2, LIN7C, ZNF598, PKN1, ZMIZ2, ATN1, SP4, BNIP3P42, TNRC6B, ZDBF2, HDGF, NUDT10, LCOR, ZNF638, HDAC2, OR7D1P, ATAT1, ZDHHC21, MYO1C, RAB4B-EGLN2, FAXC, FBXL4, SRM, REPIN1, ZFAND6,
GIPC1, AKT1S1, ZFP14, SBNO1, YWHAQ, PTPA, SHOC2, SNRNP70, DAB1, MYEF2, KRT18P7, ZNF737, RLF, FAT3, RPL8, TRIM8, TASOR, RUFY2, UBE2W, KMT2C, CARF, SCAF1, PPDPF, IRAK1, TARDBP,
ZNF518A, RALYL, DVL1, CACUL1, SORBS3, RB1CC1, FUT9, EDF1, FSIP2, ZBTB37, MTRNR2L12, ZYX, CLUH, PGAP6, ZNF451, HNRNPUL2, ZNF518B, INTS1, CAPZB, PDAP1, DAZAP1, CYB5R3, INTU, PRRC2A, CRBN

Transcription factor: ZNF484 (zinc finger protein 484)
